Organism: Mus musculus
Source: CellMarker 2.0
Tissue: Peripheral blood
Condition: normal

Marker genes (3):
- Ly6a (lymphocyte antigen 6 family member A): reported as Sca-1; experiment (PMID 27729946)
- Pecam1 (platelet/endothelial cell adhesion molecule 1): experiment (PMID 27729946)
- Kit (Kit proto-oncogene receptor tyrosine kinase): experiment (PMID 27729946)

Cell type: Endothelial progenitor cell, Peripheral blood
Cell Ontology: CL:0002619
Papers: Status of stem cells in diabetic nephropathy: predictive and preventive potentials. The EPMA journal 2016 (PMID 27729946)
